Organism: Macaca mulatta
Source: Gene Ontology annotations
Aspect: biological process
Evidence codes: IEA electronic annotation

Genes annotated directly (1):
- SI (sucrase-isomaltase): involved in, IEA

GO term: sucrose catabolic process
The chemical reactions and pathways resulting in the breakdown of sucrose, the disaccharide fructofuranosyl-glucopyranoside.
Identifier: GO:0005987
Synonyms: sucrose breakdown; sucrose catabolism; sucrose degradation
Parent terms: is a sucrose metabolic process; is a disaccharide catabolic process
